Organism: Caenorhabditis elegans
Source: Alliance of Genome Resources disease annotations
Evidence codes: IEA electronic annotation

Associated genes (1):
- glo-4 (X-linked retinitis pigmentosa GTPase regulator homolog): implicated via orthology, IEA based on RPGR (Hsa), Rpgr (Mmu)

Disease: X-linked cone-rod dystrophy 1
A cone-rod dystrophy that has material basis in mutation in an alternative terminal exon 15 of the RPGR gene on chromosome Xp11.
Identifier: DOID:0111008
Synonyms: COD1; CORDX1; X-linked cone dystrophy 1; X-linked cone-rod dystrophy, type 1
Parent terms: is a cone-rod dystrophy; is a X-linked monogenic disease; is a retinitis pigmentosa
